Disease: Early myoclonic encephalopathy
Species: Homo sapiens
Database: DisGeNET, all sources
UMLS: C0270855
Class: Disease or Syndrome

Score 0.3 or more (2):
SLC25A22, SIK1

Score below 0.1, mostly text-mined (8):
- ERBB4 (erb-b2 receptor tyrosine kinase 4)
- AMT (aminomethyltransferase)
- KCNQ2 (potassium voltage-gated channel subfamily Q member 2)
- PIGA (phosphatidylinositol glycan anchor biosynthesis class A)
- SCN1A (sodium voltage-gated channel alpha subunit 1)
- SPTAN1 (spectrin alpha, non-erythrocytic 1)
- STXBP1 (syntaxin binding protein 1)
- SIK1B
